Organism: Caenorhabditis elegans
Source: WormBase anatomy annotations

Genes expressed here (2):
- ptr-10 (SSD domain-containing protein): WBPaper00031917
- tkr-1 (putative G-protein coupled receptor tkr-1): WBPaper00002318

Structure: ADEsoL
Anterior deirid socket, left
Identifier: WBbt:0005602
Parent terms: is a ADE socket cell; part of lateral ganglion left; part of anterior deirid sensillum
